Organism: Caenorhabditis elegans
Source: Gene Ontology annotations
Aspect: biological process
Evidence codes: IBA biological aspect of ancestor; IEA electronic annotation

Genes annotated directly (1):
- cpsf-2 (putative cleavage and polyadenylation specificity factor subunit 2): involved in, IEA; IBA

Genes annotated directly: involved in, IBA (5):
C49H3.4, cdl-1, cpsf-3, fipp-1, K07A1.15

GO term: mRNA 3'-end processing by stem-loop binding and cleavage
Any mRNA 3'-end processing that involves the binding to and cleavage of a stem-loop structure. For example, histone mRNAs contain a highly conserved stem-loop sequence at the 3' end of the mRNA with a 6 base pairs (bp) stem and a 4-nt loop. The mRNA is cleaved between these two elements, after the fourth or fifth nucleotide, which is typically an adenosine.
Identifier: GO:0006398
Parent terms: is a histone mRNA metabolic process; is a mRNA 3'-end processing
